Organism: Schizosaccharomyces pombe
Source: PomBase single-locus phenotype annotations

Genes whose perturbation gives this phenotype (6):
- fxn1 (frataxin): fxn1+ (wild_type, Overexpression, microscopy) PMID:24997422
- pog1 (DNA polymerase): pog1delta (deletion, microscopy) PMID:17868468
- ppr3 (PPR repeat-containing protein Ppr3): ppr3-506 (partial_amino_acid_deletion, Not assayed or wild type, microscopy) PMID:33823662
- rbd1 (rhomboid protease): rbd1delta (deletion, microscopy) PMID:20621843
- rna14 (cleavage and polyadenylation specificity factor complex subunit Rna14): rna14-393 (amino_acid_mutation, Not assayed or wild type, microscopy) PMID:33823662
- yta12 (m-AAA protease Yta12): yta12delta (deletion, microscopy) PMID:20621843

Further genes annotated to more specific terms (30):
- nda3 (beta-1 tubulin)
- ppr6 (PPR-repeat protein ppr6)
- tea2 (kinesin family plus-end directed microtubule motor Tea2)
- bot1 (mitochondrial ribosomal protein subunit S45)
- mic19 (protein Mic19)
- vps1 (dynamin family protein Vps1)
- ppr4 (translation regulator Ppr4)
- pka1 (cAMP-dependent protein kinase catalytic subunit Pka1)
- atg44 (mitofissin Atg44)
- trz2 (3'-tRNA-processing endonuclease Trz2)
- mic60 (MICOS complex subunit Mic60)
- mmd1 (deoxyhypusine hydroxylase)
- oca3 (TPR repeat-containing protein Oca3)
- mic26 (protein Mic26)
- alp11 (tubulin-specific chaperone cofactor B)
- erd2 (HDEL receptor)
- phb2 (prohibitin Phb2)
- ppr10 (protein Ppr10)
- nuc2 (anaphase-promoting complex TPR lobe subcomplex subunit Apc3)
- msp1 (dynamin family GTPase Msp1)
- fzo1 (dynamin-like GTPase fzo1)
- mmc1 (protein Mmc1)
- acb1 (acyl-coenzyme A binding protein)
- yta4 (ATPase Msp1)
- dnm1 (dynamin-related GTPase Dnm1)
- emr1 (ermes regulator Emr1)
- atb2 (tubulin alpha 2)
- mic10 (MICOS complex subunit mic10)
- pom2 (DYRK family protein kinase Pom2)
- mmb1 (mitochondrial microtubule binder Mmb1)

Phenotype: abnormal mitochondrial morphology
A physical cellular phenotype observed in the vegetative growth phase of the life cycle in which the size, shape, or structure of the mitochondrion is abnormal.
Identifier: FYPO:0000359
Synonyms: abnormal mitochondrial morphology during vegetative growth
Parent terms: is a abnormal mitochondrion
Child terms with annotated genes: mitochondria fused (4); mitochondrial aggregation (12); net-like mitochondrial morphology (3); abnormal mitochondrial crista morphology (6); small fragmented mitochondria (17)
